Organism: Mus musculus
Source: miEAA, GO Annotations indirect mature

microRNAs (8):
mmu-miR-6970-3p, mmu-miR-466q, mmu-miR-466f-3p, mmu-miR-669c-3p, mmu-miR-467f, mmu-miR-3069-3p, mmu-miR-17-5p, mmu-miR-337-3p

microRNA set: 8-oxo-GDP phosphatase activity (GO:0044716)
